METHYL AMINOLEVULINATE
Homo sapiens, Probes & Drugs

Targets (4):
- AMPC: biochemical pActivity 4.6
- FECH (ferrochelatase): activator
- KDM4E (lysine demethylase 4E): biochemical pActivity 4.55
- LMNA (lamin A/C): biochemical pActivity 7.5
